hypergammaglobulinemia
Homo sapiens, Harmonizome dataset HPO Gene-Disease Associations

An increased level of gamma globulin (immunoglobulin) in the blood. (Human Phenotype Ontology, HP_0010702)

Link: http://compbio.charite.de/hpoweb/showterm?id=HP:0010702
Set type: phenotype
Association: gene-phenotype associations by mapping disease genes to disease phenotypes
Measurement: association by data aggregation

Genes (29):
ADA, CASP10, CD40, CD40LG, CDSN, COL1A1, ELANE, FAS, FASLG, GBA1, IFIH1, IKBKG, KLHDC8B, KRT1, KRT9, MVK, MYD88, PSMB8, SCARB2, SETX, SFTPA2, SH2D1A, SPINK5, STAT3, STING1,
TYK2, UNG, VPS45, WAS
